Gene set: positive regulation of developmental process (GO:0051094)
Species: Caenorhabditis elegans
Database: WormEnrichr library Coexpression Predicted GO Biological Process 2018
Set type: genes predicted for the term from their co-expression with genes already linked to it

Genes (169):
meg-2, ani-1, ect-2, ptr-2, chin-1, rrf-3, par-4, rtel-1, npp-9, hxk-1, ran-3, gla-3, sqv-5, mut-7, gon-4, pup-2, meg-4, npp-3, hcp-1, imb-2, hop-1, tim-1, dna-2, tbc-2, cdc-25.1,
isw-1, him-17, gld-3, tdc-1, smc-4, sur-2, nos-1, sup-17, mex-6, T16G12.6, cpg-2, rcor-1, C04B4.2, pold-1, vab-1, daf-18, nfi-1, wdr-20, wee-1.3, rga-3, rpn-1, K12D12.5, mrp-4, oma-2, Y57A10A.31,
clk-2, par-3, ifet-1, plk-1, uba-1, rpt-1, nfx-1, mex-1, npp-8, imb-3, npp-6, atx-3, vps-39, ztf-8, dab-1, rsa-2, gld-1, ZK973.1, dagl-2, npp-10, gon-14, ufd-3, efa-6, hpr-17, cgh-1,
num-1, zyg-11, zwl-1, zipt-11, apr-1, drp-1, orc-1, tbc-20, pole-1, pak-2, hsr-9, ntl-2.2, msh-6, mrp-7, crml-1, wago-4, npp-7, usip-1, icp-1, daz-1, cyb-2.2, fem-3, kin-4, npp-14, mes-1,
gld-4, scc-1, dog-1, cpg-1, spn-4, apx-1, puf-5, glp-1, hrde-1, cpb-3, puf-6, tbcd-1, taf-6.2, unc-71, nprl-3, hmp-2, let-711, M01F1.9, mex-5, lat-1, tdpt-1, nos-3, rict-1, inx-14, cdc-48.1,
mes-4, gex-3, zipt-7.1, rml-1, nish-1, ima-1, marc-3, sel-5, ikke-1, unc-40, nmy-2, aka-1, zyg-9, fsn-1, mre-11, srgp-1, zif-1, meg-1, slfl-5, hrpk-1, him-1, mel-28, tlk-1, pgap-1, abi-1,
F40F8.11, lin-36, ubq-1, samp-1, puf-3, lex-1, sun-1, rnp-8, eif-2A, sep-1, cye-1, C01F1.6, ima-2, pos-1, F26F2.7, rme-2, klp-19, ced-3, ints-2
